Hermansky-Pudlak syndrome 6
Homo sapiens, Rat Genome Database disease ontology annotations

A Hermansky-Pudlak syndrome that has material basis in homozygous or compound heterozygous mutation in the HPS6 gene on chromosome 10q24.

Identifier: DOID:0060544
Synonyms: HPS6; HPS6-RELATED CONDITION; HPS6-RELATED DISORDERS
Parent terms: is a Hermansky-Pudlak syndrome
Evidence codes: IAGP association of genotype and phenotype; ISS sequence or structural similarity

Genes annotated directly (1):
- HPS6 (HPS6 biogenesis of lysosomal organelles complex 2 subunit 3): IAGP from ClinVar; IAGP from OMIM; IAGP from ClinVar PMID:12548288; 10 more
